# inner cell mass cell proliferation

Organism: Homo sapiens
Source: Gene Ontology annotations
Aspect: biological process
Evidence codes: IEA electronic annotation

The proliferation of cells in the inner cell mass.

Genes annotated directly (1):
- ZPR1 (ZPR1 zinc finger): involved in, IEA

Identifier: GO:0001833
Parent terms: is a cell population proliferation; part of blastocyst growth
